Organism: Homo sapiens
Source: Harmonizome dataset HMDB Metabolites of Enzymes
Set type: metabolite
Association: protein-metabolite associations by manual literature curation
Measurement: association by literature curation

Genes (34):
MGLL, CEL, MTTP, CES1, APOB, APOA1, P4HB, PNLIPRP2, APOA5, PNLIP, LIPE, CPT2, CD36, LPL, CPT1A, LIPA, LIPG, APOA4, APOC3, PLB1, MOGAT2, LIPC, MOGAT3, PNPLA4, MOGAT1,
DGAT2, APOE, SLC27A1, PNLIPRP1, LIPF, CETP, DGAT1, CPT1B, PNPLA3

Set: TG(20:4(5Z,8Z,11Z,14Z)/24:0/18:3(9Z,12Z,15Z))
Link: http://www.hmdb.ca/metabolites/HMDB54082
